# GO0048096 chromatin mediated maintenance of transcription

Organism: Homo sapiens
Source: miEAA, miRWalk GO mature

microRNAs (45):
- hsa-miR-15b-5p
- hsa-miR-425-5p
- hsa-miR-18a-3p
- hsa-miR-590-3p
- hsa-miR-30a-5p
- hsa-miR-101-3p
- hsa-miR-193b-3p
- hsa-miR-32-5p
- hsa-miR-18a-5p
- hsa-miR-24-3p
- hsa-miR-484
- hsa-miR-424-5p
- hsa-miR-1-3p
- hsa-miR-30b-5p
- hsa-miR-423-3p
- hsa-let-7b-5p
- hsa-let-7e-5p
- hsa-miR-92a-3p
- hsa-miR-7-5p
- hsa-miR-421
- hsa-miR-221-3p
- hsa-miR-155-5p
- hsa-miR-16-5p
- hsa-miR-100-5p
- hsa-miR-223-3p
- hsa-miR-124-3p
- hsa-miR-98-5p
- hsa-miR-324-5p
- hsa-miR-130b-3p
- hsa-miR-877-3p
- hsa-let-7c-5p
- hsa-miR-181a-2-3p
- hsa-miR-744-5p
- hsa-miR-503-5p
- hsa-let-7a-5p
- hsa-miR-92b-3p
- hsa-miR-21-5p
- hsa-miR-324-3p
- hsa-miR-19b-3p
- hsa-miR-99b-5p
- hsa-let-7f-5p
- hsa-miR-22-3p
- hsa-miR-505-5p
- hsa-miR-296-3p
- hsa-miR-331-3p
